GO term: negative regulation of antigen processing and presentation of peptide antigen via MHC class I
Species: Rattus norvegicus
Database: Gene Ontology annotations
Description: Any process that stops, prevents, or reduces the frequency, rate, or extent of antigen processing and presentation of peptide antigen via MHC class I.
Identifier: GO:0002590
Synonyms: down regulation of antigen processing and presentation of peptide antigen via MHC class I; down-regulation of antigen processing and presentation of peptide antigen via MHC class I; downregulation of antigen processing and presentation of peptide antigen via MHC class I; negative regulation of peptide antigen processing and presentation via MHC class I
Parent terms: is a negative regulation of antigen processing and presentation of peptide antigen; is a regulation of antigen processing and presentation of peptide antigen via MHC class I
Regulates: negatively regulates antigen processing and presentation of peptide antigen via MHC class I
Child terms with annotated genes: negative regulation of antigen processing and presentation of endogenous peptide antigen via MHC class I (1)
Aspect: biological process
Evidence codes: ISO sequence orthology

Genes annotated directly (1):
- Tapbpl (TAP binding protein-like): involved in, ISO

Further genes annotated to more specific terms (1):
- Hfe (homeostatic iron regulator)
